# Neural Tube Defects, Susceptibility To

Organism: Homo sapiens
Source: Harmonizome dataset DisGeNET Gene-Disease Associations
Set type: disease
Association: gene-disease associations curated from genetic association studies
Measurement: genetic association by data aggregation from genome-wide association and other genetic association studies

Genes (11):
- DACT1 (dishevelled binding antagonist of beta catenin 1)
- PARD3 (par-3 family cell polarity regulator)
- DLC1 (DLC1 Rho GTPase activating protein)
- SCRIB (scribble planar cell polarity protein)
- VANGL2 (VANGL planar cell polarity protein 2)
- VANGL1 (VANGL planar cell polarity protein 1)
- ITGB1 (integrin subunit beta 1)
- TBXT (T-box transcription factor T)
- FUZ (fuzzy planar cell polarity protein)
- MTHFR (methylenetetrahydrofolate reductase)
- CELSR1 (cadherin EGF LAG seven-pass G-type receptor 1)

Link: https://www.disgenet.org/browser/0/1/0/C3891448
